# growth cone

Organism: Bos taurus
Source: Gene Ontology annotations
Aspect: cellular component
Evidence codes: IBA biological aspect of ancestor; IDA direct assay; IEA electronic annotation; ISS sequence or structural similarity

The migrating motile tip of a growing neuron projection, where actin accumulates, and the actin cytoskeleton is the most dynamic.

Genes annotated directly (11):
- ABITRAM (actin binding transcription modulator): located in, IEA; ISS
- ANG (angiogenin, ribonuclease, RNase A family, 5): located in, ISS
- CBARP (CACN subunit beta associated regulatory protein): colocalizes with, IEA
- CDK5 (cyclin dependent kinase 5): located in, IEA; ISS
- CDK5R1 (cyclin dependent kinase 5 regulatory subunit 1): is active in, IBA | located in, IDA PMID:17491008; ISS
- CDK5R2 (cyclin dependent kinase 5 regulatory subunit 2): is active in, IBA
- CXADR (CXADR Ig-like cell adhesion molecule): located in, ISS
- DNM2 (dynamin 2): colocalizes with, ISS
- DTNBP1 (dystrobrevin binding protein 1): located in, ISS
- SNAP25 (synaptosome associated protein 25): located in, IDA PMID:16262657
- TUBB3 (tubulin beta 3 class III): located in, IEA; ISS

Genes annotated directly: located in, IEA (52):
- APP (amyloid beta precursor protein)
- BASP1 (brain abundant membrane attached signal protein 1)
- CFL1 (cofilin 1)
- CIB2 (calcium and integrin binding family member 2)
- CIB3 (calcium and integrin binding family member 3)
- CNR1 (cannabinoid receptor 1)
- COPA (COPI coat complex subunit alpha)
- COPG2 (COPI coat complex subunit gamma 2)
- CRMP1 (collapsin response mediator protein 1)
- CRTAC1 (cartilage acidic protein 1)
- CYTH2 (cytohesin 2)
- DSCAM (DS cell adhesion molecule)
- DVL1 (dishevelled segment polarity protein 1)
- ELAVL4 (ELAV like RNA binding protein 4)
- EPS8 (EGFR pathway substrate 8, signaling adaptor)
- EXOC3 (exocyst complex component 3)
- EXOC8 (exocyst complex component 8)
- FKBP15 (FKBP prolyl isomerase family member 15)
- FMR1 (Fragile X messenger ribonucleoprotein 1)
- GPM6A (glycoprotein M6A)
- GSK3B (glycogen synthase kinase 3 beta)
- IGF2BP1 (insulin like growth factor 2 mRNA binding protein 1)
- INPP5J (inositol polyphosphate-5-phosphatase J)
- KIF21A (kinesin family member 21A)
- L1CAM (L1 cell adhesion molecule)
- LRIG2 (leucine rich repeats and immunoglobulin like domains 2)
- LRRK2 (leucine rich repeat kinase 2)
- LRRTM1 (leucine rich repeat transmembrane neuronal 1)
- MAP3K12 (mitogen-activated protein kinase kinase kinase 12)
- MAPK8IP3 (mitogen-activated protein kinase 8 interacting protein 3)
- MYH14 (myosin heavy chain 14)
- MYO9A (myosin IXA)
- NDRG2 (NDRG family member 2)
- NGEF (neuronal guanine nucleotide exchange factor)
- NGFR (nerve growth factor receptor)
- PALLD (palladin, cytoskeletal associated protein)
- PTPRS (protein tyrosine phosphatase receptor type S)
- RASGRF1 (Ras protein specific guanine nucleotide releasing factor 1)
- SETX (senataxin)
- SHTN1 (shootin 1)
- SIGMAR1 (sigma non-opioid intracellular receptor 1)
- SIRT2 (sirtuin 2)
- SMN2 (survival of motor neuron 2, centromeric)
- SNCA (synuclein alpha)
- STMN3 (stathmin 3)
- SYAP1 (synapse associated protein 1)
- TBC1D24 (TBC1 domain family member 24)
- TENM2 (teneurin transmembrane protein 2)
- TOR1A (torsin family 1 member A)
- TWF2 (twinfilin actin binding protein 2)
- WDR47 (WD repeat domain 47)
- WHRN (whirlin)

Genes annotated directly: located in, ISS; IEA (4):
- ADGRL1 (adhesion G protein-coupled receptor L1)
- PSEN1 (presenilin 1)
- CIB1 (calcium and integrin binding 1)
- ZPR1 (ZPR1 zinc finger)

Further genes annotated to more specific terms (9):
TAOK2, FKBP4, SCN11A, FLRT3, COBL, KIF5C, ZFYVE27, LAMP5, GAP43

Identifier: GO:0030426
Parent terms: is a site of polarized growth; part of distal axon
Child terms with annotated genes: growth cone membrane (4); dendritic growth cone (2); axonal growth cone (10)
